Organism: Homo sapiens
Source: Probes & Drugs

Targets (10):
- PAX8 (paired box 8): cellular pActivity 5.46
- TGR: biochemical pActivity 6.35
- HSF1 (heat shock transcription factor 1): cellular pActivity 5.09
- AGTR1 (angiotensin II receptor type 1): biochemical pActivity 5.21
- DNAB: biochemical pActivity 5.95
- RORC (RAR related orphan receptor C): biochemical pActivity 5.42
- RAD51 (RAD51 recombinase): biochemical pActivity 6.05
- TLR9 (toll like receptor 9): cellular pActivity 5.13
- BLA(TEM-2): cellular pActivity 5.07
- AMPC: biochemical pActivity 5.0

Compound: PD233418
